RFX3 (Homo sapiens): relations recorded in curated interaction databases

RFX3 interacts with ACAD9 (IntAct/BioGRID) [PMID 27173435]; BIN1 (IntAct/BioGRID) [PMID 20211142]; CDK20 (IntAct/BioGRID) [PMID 27173435]; CFAP20 (IntAct/BioGRID) [PMID 27173435]; CREB1 (IntAct/BioGRID) [PMID 20211142]; DDX1 (IntAct/BioGRID) [PMID 27173435]; EWSR1 (IntAct/BioGRID) [PMID 20211142]; FHL2 (IntAct/BioGRID) [PMID 21516116, 25416956, 29892012, 31515488, 32296183, 33961781]; FHL3 (IntAct/BioGRID) [PMID 25416956, 31515488]; FOXJ1 (IntAct/BioGRID) [PMID 25609649, 27173435, 28514442, 33961781]; FOXJ2 (IntAct/BioGRID) [PMID 25609649]; FOXN3 (IntAct/BioGRID) [PMID 28514442, 33961781]; HDAC1 (IntAct/BioGRID) [PMID 27173435]; HDAC2 (IntAct/BioGRID) [PMID 27173435]; IGSF8 (IntAct/BioGRID) [PMID 28514442]; INPP5K (BioGRID) [PMID 33961781]; IRF6 (IntAct/BioGRID) [PMID 20211142]; MBD2 (IntAct/BioGRID) [PMID 27173435]; MEOX2 (BioGRID) [PMID 32296183]; MINDY3 (IntAct/BioGRID) [PMID 28514442]; MKI67 (IntAct/BioGRID) [PMID 26949251]; MTA2 (IntAct/BioGRID) [PMID 27173435]; MTCH2 (BioGRID) [PMID 33961781]; PABPC5 (IntAct/BioGRID) [PMID 26186194, 28514442]; PKNOX1 (IntAct/BioGRID) [PMID 20211142].
RFX3 interacts with PLK1 (IntAct/BioGRID) [PMID 27173435]; PTOV1 (IntAct/BioGRID) [PMID 27173435]; RFX1 (IntAct/BioGRID/HPRD) [PMID 10330134, 27173435, 33961781]; RFX2 (BioGRID) [PMID 33961781]; RFX4 (BioGRID/HPRD) [PMID 11682486]; RFX6 (IntAct/BioGRID/HPRD) [PMID 16189514]; RTCB (IntAct/BioGRID) [PMID 27173435]; SEC63 (BioGRID) [PMID 26186194]; SOX2 (BioGRID) [PMID 21532573]; TAF6L (IntAct/BioGRID) [PMID 27173435]; TBC1D32 (IntAct/BioGRID) [PMID 27173435]; TMED4 (IntAct/BioGRID) [PMID 27173435]; TRAF2 (IntAct/BioGRID/HPRD) [PMID 16189514, 29892012, 32296183]; TRIM67 (BioGRID) [PMID 36215168]; TRIP6 (IntAct/BioGRID) [PMID 25416956]; VIRMA (BioGRID) [PMID 29507755]; VPS45 (IntAct/BioGRID) [PMID 27173435]; XYLT2 (IntAct/BioGRID) [PMID 27173435].